histone H3K56 deacetylase activity, NAD-dependent
Xenopus tropicalis, Gene Ontology annotations

Catalysis of the reaction: histone H3 N6-acetyl-L-lysine (position 56) + NAD+ + H2O = histone H3 L-lysine (position 56) + 2''-O-acetyl-ADP-D-ribose + nicotinamide. This reaction transfers an acetyl group attached to a lysine residue in H3K56 to NAD, producing nicotinamide.

Identifier: GO:0140765
Synonyms: NAD-dependent histone deacetylase activity (H3-K56 specific); NAD-dependent histone H3-K56 deacetylase activity; NAD-dependent histone H3K56 deacetylase activity
Parent terms: is a histone deacetylase activity, NAD-dependent; is a histone H3K deacetylase activity
Aspect: molecular function
Evidence codes: IEA electronic annotation

Genes annotated directly (1):
- sirt6 (sirtuin 6): enables, IEA
